Organism: Xenopus laevis
Source: Gene Ontology annotations
Aspect: molecular function
Evidence codes: IEA electronic annotation; ISS sequence or structural similarity

Genes annotated directly (1):
- mtmr4.L (myotubularin related protein 4 L homeolog): enables, IEA; ISS

Genes annotated directly: enables, IEA (8):
- mtmr3.S (myotubularin related protein 3 homeolog S)
- mtmr1.L (myotubularin related protein 1 L homeolog)
- mtm1.L (myotubularin 1 L homeolog)
- mtmr2.S (myotubularin related protein 2 S homeolog)
- mtm1.S (myotubularin 1 S homeolog)
- mtmr2.L (myotubularin related protein 2 L homeolog)
- mtmr3.L (myotubularin related protein 3 homeolog L)
- mtmr4.S (myotubularin related protein 4 S homeolog)

GO term: phosphatidylinositol-3,5-bisphosphate 3-phosphatase activity
Catalysis of the reaction: 1-phosphatidyl-1D-myo-inositol 3,5-bisphosphate + H2O = 1-phosphatidyl-1D-myo-inositol 5-phosphate + phosphate + 2 H+.
Identifier: GO:0052629
Parent terms: is a phosphatidylinositol-3,5-bisphosphate phosphatase activity
